# positive regulation of axon extension

Organism: Danio rerio
Source: Gene Ontology annotations
Aspect: biological process
Evidence codes: IBA biological aspect of ancestor; IMP mutant phenotype; ISS sequence or structural similarity

Any process that activates or increases the frequency, rate or extent of axon extension.

Genes annotated directly (3):
- spast (spastin): acts upstream of or within, IMP PMID:16893913
- nsmfb (NMDA receptor synaptonuclear signaling and neuronal migration factor b): involved in, IMP PMID:19097186
- mxra5a (matrix-remodelling associated 5a): involved in, IBA

Genes annotated directly: involved in, ISS (5):
- cdh2 (cadherin 2, type 1, N-cadherin (neuronal))
- l1camb (L1 cell adhesion molecule, paralog b)
- l1cama (L1 cell adhesion molecule, paralog a)
- jupa (junction plakoglobin a)
- shtn1 (shootin 1)

Further genes annotated to more specific terms (1):
- dscamb (DS cell adhesion molecule b)

Identifier: GO:0045773
Synonyms: up regulation of axon extension; up-regulation of axon extension; upregulation of axon extension
Parent terms: is a positive regulation of cell growth; is a regulation of axon extension; is a positive regulation of developmental growth; is a positive regulation of axonogenesis
Regulates: positively regulates axon extension
Child terms with annotated genes: positive regulation of axon extension involved in axon guidance (1)
